Gene set: mitotic dna damage checkpoint
Species: Homo sapiens
Database: Harmonizome dataset GO Biological Process Annotations 2015
Description: A mitotic cell cycle checkpoint that detects and negatively regulates progression through the cell cycle in response to DNA damage. (Gene Ontology, GO_0044773)
Link: http://amigo.geneontology.org/amigo/term/GO:0044773
Set type: biological process

Genes (35):
ATF2, BLM, C10orf90, CCNA2, CCND1, CCNG1, CDK1, CDK2, CDK5RAP3, FBXO31, FOXN3, FOXO4, GIGYF2, HMGA2, HUS1, HUS1B, IER3, MBD4, MDC1, MRE11, MSH2, NBN, NEK11, RAD9A, RFWD3,
RPA2, RPS27L, SYF2, TAOK3, TIPIN, TP53, TP63, TP73, XPC, ZNF830
